Transcription factor: TFCP2 (transcription factor CP2)
Species: Homo sapiens
Database: ChEA3 tissue library, urinary
Content: genes co-expressed with the factor in samples of this tissue

Co-expressed genes (300):
KHDRBS1, CTPS2, CASC3, USP28, MBTD1, HNRNPA1, CDO1, CTR9, PSIP1, MTA3, KAT14, TRA2A, SMARCD1, SMARCA1, SMARCC1, ZNF182, EIF3L, TSLIG3B, CTCF, SIRT1, NUDT10, CIB2, ANP32A, CDC16, XPO7,
BRD7, PBX2, SEC63, PAPOLA, WASF1, ZNF202, RPL4, BTRC, PREP, SINHCAF, SALL2, QARS, NUP160, WDR48, HMG20A, VANGL2, HNRNPH3, SIN3A, MARCKSL1, DCAF7, COPG2, ARHGAP19, LTA4H, CNOT8, APEX1,
PAPSS1, TP53, NELL2, KDM3B, PPP3CB, WAC, ZCCHC3, BTF3, GYG2, RPL10A, INPP5F, THRAP3, HNRNPA0, PHF10, NAE1, LSM14A, GPM6B, OCRL, RPS3A, UBE2K, NAP1L1, FIG4, ZMYM3, CCNJ, REPS1,
KDM5B, WBP11, TRIM24, ATXN10, RPL3, PHC1, PPP2R2A, ZNF664, INTS14, NFYA, SMARCE1, RBFOX2, RAD17, RPL5, C2CD5, MIOS, RCOR2, KMT5B, UNG, NLGN4X, THYN1, NCOA5, NACA, SEPHS1, HNRNPA3,
NUCKS1, RPL6, CBX1, SCAF8, PPP1CC, H3-3A, SENP1, INTS9, NKAIN1, CAMKV, SMC3, TRBV26OR9-2, SLC18B1, SUPT3H, CNOT6, CACNA2D2, MSH2, NASP, DROSHA, RMI2, CHAMP1, MAML1, MACROH2A2, IMPACT, ZBTB14,
METAP2, USP48, RNF20, GPATCH8, ZNF146, GTF2A1, MORF4L1, IREB2, HNRNPD, TNKS, ALG8, SYNCRIP, USP11, HSDL1, UBTF, CAPRIN1, HNRNPA2B1, CPSF7, UBLCP1, TSPAN6, LRRN1, UNC5D, ZBTB12, EXTL2, GOLGA5,
PHF8, UBTD2, CCNB1IP1, TUBB2B, STK26, UBP1, TNKS2, KYAT3, SOX2, NUDT21, DCAF5, PJA1, OTX2, SETDB1, IQCB1, ZNF134, GLCCI1, FZD7, RPS3, CCKBR, CLNS1A, NAP1L3, BNIP3P9, PDCD4, CCZ1,
LARP7, HEPH, SUPT20H, DHX33, ZSCAN21, USP44, CRYGEP, AURKC, NUDT11, DUSP16, TCF12, HSP90AB1, GH2, CGGBP1, RPL11, OLFM2, ADD2, CENPVL1, RP11-141O19.1, CHRNA9, KLHL23, TRIM71, EIF2AK4, QSER1, AUTS2,
BUD13, TXLNG, TIMELESS, LARP1, RPL26, TCAF1, HDAC2, SRSF3, CENPH, CILK1, RCC2, FAM222B, EIF3E, DDX42, LHFPL1, RPS4X, SMARCA5, FGFBP3, ZMYM4, CNMD, RPAP3, SPMIP4, ZDHHC22, IGSF1, EIF4B,
PRB3, BCL9, MTNAP1, RYBP, JPH4, ACIN1, HMGN1, MCM6, PCDHB15, RPS13, PTPN5, SLC35A1, TRMT1L, RP11-359E7.3, L1TD1, GLI3, ZC4H2, SUPT16H, UBE2R2, PHGDH, RNF122, IPO8, GET1P1, RP11-640N20.6, ZNF423,
HNRNPLL, AP3B1, GLT1D1, RP5-1155K23.4, HAPLN4, MARCKS, CBX2, PTPRA, SEPTIN3, RPS6, GSTA4, SLC7A3, RPL23, NSMCE4A, SRP72, DCTN2, ATIC, SAAL1, XRCC5, MPHOSPH6, SLC27A6, MBIP, ZNF384, RBM4, FYN,
BOD1, RBM12, AC072052.7, RMI1, VPS26B, EIF2AK1, SOS1, NEO1, ZIK1, KDM1A, SMARCAD1, DCP1B, ZNF391, HES3, RNMT, LIN28A, FEZF1, TSTD2, BRD3, CCNG1, PAK1, DHX40, PRUNE1, POLR3G, TAB2
